# GTF2B (general transcription factor IIB)

Organism: Homo sapiens
Source: ChEA3 tissue library, innate immunity
Content: genes co-expressed with the factor in samples of this tissue

Co-expressed genes (300):
RIPK1, PHF11, CGAS, SLC25A28, ZNF277, ARID5A, TNFAIP8, IL27, SHFL, PML, TNFSF9, GPR132, BATF2, IL15, MASTL, BLZF1, TRIM26, RTP4, RNF19B, IL15RA, RIGI, IFI44, STAT4, BCL2A1, ACOX3,
APOL2, SOCS1, N4BP2L1, PRPF3, PPP3CC, IL7, CTNNBL1, DCP1A, DHX58, WBP4, CCL4, IL10, SSTR2, DUSP2, TICAM1, TRAF3IP2, ADA, TDRD7, DYNLT1, GBP2, TRIP10, NECTIN2, ATF7IP2, ZBTB42, RELA,
STX5, PRXL2C, PTGES3P1, OASL, ISG20, SLAMF7, IFIT5, HERC6, DYRK3, RND1, RHCG, IL1RN, GCH1, ITPKC, ACOD1, NOD1, MRPS24, ADPRS, TRIM25, ZNF200, PTX3, PANX1, CDCA4, OSR2, RBBP8,
ICAM1, CD40, TRAF1, ZC3HAV1, RDH14, C3orf38, DNAAF1, BAG1, CDC42EP2, RBM22, MAD2L1BP, ETV7, ATP10A, SPSB1, RBM7, PLGRKT, NOCT, TICAM2, ARL5B, RP11-234B24.6, ZC3H12A, SOCS3, PARP12, TNIP3, EHD1,
BCL3, NFKB2, SP140L, NEURL3, APOL1, DNAJB6, SMIM3, HDX, SOD2, PDGFRL, CLCF1, SLAMF1, MOV10, IFIH1, FFAR3, DDX60L, CMPK2, HES4, PNPT1, TMEM217, TRADD, CYRIA, ELK1, NCOA7, IFI35,
C8orf76, TENT2, PIGV, MX2, NANS, ZNFX1, C11orf96, KLF9, GCNT4, MAP3K8, LACTB, NKX3-1, SQOR, PI4K2B, SLCO3A1, C2orf76, MAMLD1, HELZ2, ELOVL7, TJP2, PTPN1, TNFAIP3, PTGIR, CCL4L2, CCRL2,
FBXO6, TMEM106A, KMO, PGM5, CEBPD, ADRB2, IFIT3, RTCB, CYLD, OGFR, SERPINB1, ABTB2, OSER1, SLC41A2, MEFV, ANKLE2, CCL3, ZNF267, NIPAL4, LITAF, TNIP1, CFAP99, CYP7B1, SMCO4, RP11-705C15.2,
OXTR, MMAA, CD274, SCN1B, CASP10, PLSCR1, GBP1P1, RP11-274B21.3, HERC5, HLX, CASP4, FPGS, LCP2, TMEM185B, STAT5A, CNP, MAX, ELL, ACOT9, SDC4, CR1L, IL10RA, WI2-1896O14.1, ABI1, RBCK1,
TRMT44, HESX1, RP11-465B22.3, HAPLN3, NFKBIA, STK17A, MGAM, TMEM140, PSMA3, SAV1, C18ORF21, TSLP, BLVRA, EPSTI1, XBP1, NAPA, MRPL32, TRIM21, ZNRF2, HCAR2, TMEM62, PIM3, RNF149, PTPN2, APOL6,
RP11-726G1.1, ERO1B, GNRH2, EZH2, RSAD2, TNFAIP2, SP100, CCL5, GADD45B, UBE2S, TTC38, CCDC9, HPN, TIPARP, PTGS2, BLACE, DRAM1, ADORA2A, CASP5, COQ10B, HIGD2B, STRIP2, DDX52, TXNL4B, VPS9D1,
LRRC32, HIVEP2, TEC, SRP19, RP11-12A2.1, PARP14, RIN2, RIPOR3, TRIM5, PLA2G4A, ERFE, CASP7, SELENOK, ANO7L1, TMEM63B, IL6, CYP21A2, MB21D2, CTD-3088G3.8, THAP2, TEX30, CA13, TP53INP2, RPS6KC1, MGAT2,
WTAP, CFHR3, CCNJ, RP2, RIPK2, PNRC1, CMAHP, BAZ1A, USP18, HAS1, PXT1, RASL11A, PFKFB3, PELI1, ACTN2, DDX60, NBN, MCOLN2, RNF122, GPRC5A, PRDM8, TNF, DCUN1D3, HES1, LRRFIP2
